# Single cell expression cluster 75: Non-specific - Chaperones and protein folding

Organism: Homo sapiens
Source: Human Protein Atlas

Genes (37):
AHSA1, BAG3, BEND3, C17orf67, CACYBP, CCT4, CGAS, CHLSN, CLK1, DNAJB1, DNAJB6, EIF1AD, FBXL14, FKBP4, FXR1, HAUS2, HSP90AA1, HSP90AB1, HSPA4, HSPD1, HSPE1, HSPE1-MOB4, HSPH1, IER5, KBTBD8,
LRIF1, MIMS1, MRPL18, NKRF, P4HA1, PTGES3, SKIC8, SLBP, STIP1, TCP1, USPL1, ZFAND2A
